# protoporphyrin ferrochelatase activity

Organism: Gallus gallus
Source: Gene Ontology annotations
Aspect: molecular function
Evidence codes: EXP inferred from experiment; IBA biological aspect of ancestor; IEA electronic annotation; ISS sequence or structural similarity

Catalysis of the reaction: heme B (protoheme) + H+ = Fe(2+) + protoporphyrin IX.

Genes annotated directly (1):
- FECH (ferrochelatase): enables, EXP PMID:9808757; IEA; IBA; ISS

Identifier: GO:0004325
Synonyms: ferro-protoporphyrin chelatase activity; protoheme ferro-lyase (protoporphyrin-forming); protoheme ferro-lyase activity; protoheme ferrolyase activity
Parent terms: is a lyase activity
